GO term: structural molecule activity
Species: Caenorhabditis elegans
Database: Gene Ontology annotations
Description: The action of a molecule that contributes to the structural integrity of a complex.
Identifier: GO:0005198
Parent terms: is a molecular_function
Child terms with annotated genes: structural constituent of ribosome (168); structural constituent of cytoskeleton (39); extracellular matrix structural constituent (21); structural constituent of muscle (9); structural constituent of nuclear pore (16); structural constituent of chromatin (84); structural constituent of cuticle (164); structural constituent of synapse (2); protein complex scaffold activity (8)
Aspect: molecular function
Further genes annotated only to more specific terms: 508
Evidence codes: IBA biological aspect of ancestor; IEA electronic annotation; IMP mutant phenotype; ISS sequence or structural similarity; NAS non-traceable author statement; TAS traceable author statement

Genes annotated directly (7):
- ben-1 (Tubulin beta chain): enables, ISS PMID:2592410
- cdh-3 (Cadherin-3): enables, TAS PMID:9012534
- him-10 (Kinetochore protein Nuf2 homolog): enables, ISS PMID:11402066
- hlb-1 (Liprin-beta homolog): enables, NAS PMID:19290026
- jph-1 (Junctophilin-1): enables, TAS PMID:11708805
- lmn-1 (Lamin-1): enables, IMP PMID:11071918
- npp-20 (Protein SEC13 homolog): enables, IEA; IBA

Genes annotated directly: enables, IBA (9):
- csn-1 (COP9 signalosome complex subunit 1)
- F53G2.12 (Complex 1 LYR protein domain-containing protein;Complex1_LYR_dom domain-containing protein)
- rpn-6.1 (putative 26S proteasome regulatory subunit rpn-6.1)
- rpn-6.2 (putative 26S proteasome regulatory subunit rpn-6.2)
- rpn-7 (26S proteasome non-ATPase regulatory subunit 6)
- rpn-9 (26S proteasome non-ATPase regulatory subunit 13)
- sec-31 (WD_REPEATS_REGION domain-containing protein)
- vab-10 (Calponin-homology (CH) domain-containing protein;GAR domain-containing protein;Microtubule-actin cross-linking factor 1;Nesprin-1;Spectrin beta chain)
- vps-25 (Vacuolar protein-sorting-associated protein 25)

Genes annotated directly: enables, IEA (13):
- frm-1 (Moesin/ezrin/radixin homolog 1)
- deb-1 (Vinculin)
- copb-2 (putative coatomer subunit beta')
- cope-1 (Coatomer subunit epsilon)
- npp-18 (Nucleoporin SEH1)
- clic-1 (Clathrin light chain)
- copb-1 (Coatomer subunit beta)
- chc-1 (putative clathrin heavy chain 1)
- copg-1 (Coatomer subunit gamma;putative coatomer subunit gamma)
- E03H4.8 (COPA/B second beta-propeller domain-containing protein)
- stn-2 (PDZ domain-containing protein)
- copa-1 (Coatomer subunit alpha)
- stn-1 (Syntrophin-1)
